Organism: Homo sapiens
Source: DSigDB
Evidence: approved drug, PubChem bioassay activity

Targets (4):
- GRIA1 (glutamate ionotropic receptor AMPA type subunit 1)
- GRIA2 (glutamate ionotropic receptor AMPA type subunit 2)
- GRIA3 (glutamate ionotropic receptor AMPA type subunit 3)
- GRIA4 (glutamate ionotropic receptor AMPA type subunit 4)

Compound: Perampanel
